GO term: modification of postsynaptic structure
Species: Sus scrofa
Database: Gene Ontology annotations
Description: Any process that modifies the structure of a postsynapse.
Identifier: GO:0099010
Parent terms: is a modification of synaptic structure
Child terms with annotated genes: modification of postsynaptic actin cytoskeleton (5)
Aspect: biological process
Evidence codes: IEA electronic annotation

Genes annotated directly: involved in, IEA (4):
ARHGAP44, DLGAP3, DLGAP4, FILIP1

Further genes annotated to more specific terms (5):
SPTB, CTTN, CAP1, RSL1D1, WASF3
